Organism: Homo sapiens
Source: Rat Genome Database disease ontology annotations
Evidence codes: IEP expression pattern

Genes annotated directly (2):
- AQP1 (aquaporin 1 (Colton blood group)): IEP PMID:24252214
- AQP4 (aquaporin 4): IEP PMID:24252214

Disease: central pontine myelinolysis
A demyelination disease that is characterized by severe damage to the myelin sheath of the pons' nerve cells and has symptom acute paralysis, has symptom dysphagia, and has symptom dysarthria.
Identifier: DOID:636
Synonyms: central pontine myelinoclasis; extrapontine myelinoclases; extrapontine myelinoclasis; extrapontine myelinolysis; osmotic demyelination syndrome
Parent terms: is a demyelinating disease; is a Metabolic Brain Diseases
